# MHC CLASS I DEFICIENCY 2

Organism: Homo sapiens
Source: Rat Genome Database disease ontology annotations
Evidence codes: IAGP association of genotype and phenotype

This disease is an autosomal recessive immunologic disorder characterized by the onset of chronic bacterial sinobronchial infections in the first or second decades of life. Patient cells have decreased or absent expression of MHC type I (HLA class I) antigens on the cell surface. This disease has material basis in autosomal recessive inheritance of TAP2.

Genes annotated directly (1):
- TAP2 (transporter 2, ATP binding cassette subfamily B member): IAGP from ClinVar; IAGP from OMIM; IAGP from ClinVar PMID:11529920; 3 more

Identifier: DOID:9006078
Synonyms: MHC1D2; TAP2-RELATED CONDITION
Parent terms: is a MHC class I deficiency
